Transcription factor: PITX2 (paired like homeodomain 2)
Species: Homo sapiens
Database: TFLink, small-scale evidence

Targets (12):
- WNT5A (Wnt family member 5A): inferred by curator [TRRUST]; PMID 29087512, 23250740
- WNT2 (Wnt family member 2): inferred by curator [TRRUST]; PMID 29087512, 23250740
- LEF1 (lymphoid enhancer binding factor 1): inferred by curator [TRRUST]; PMID 29087512, 17785445
- FGF16 (fibroblast growth factor 16): inferred by curator [TRRUST]; PMID 24253043, 29087512
- PBX1 (PBX homeobox 1): inferred by curator [TRRUST]; PMID 16879162, 29087512
- LHX6 (LIM homeobox 6): inferred by curator [TRRUST]; PMID 23229549, 29087512
- SLC13A3 (solute carrier family 13 member 3): inferred by curator [TRRUST]; PMID 29087512, 21873665
- FSHB (follicle stimulating hormone subunit beta): inferred by curator [TFactS_via_DoRothea, TRRUST]; PMID 18339718, 29087512, 22761861
- PRL (prolactin): inferred by curator [TRRUST]; PMID 16879162, 29087512
- PLOD1 (procollagen-lysine,2-oxoglutarate 5-dioxygenase 1): inferred by curator [TRRUST]; PMID 29087512, 21837767
- GNRH1 (gonadotropin releasing hormone 1): inferred by curator [TRRUST]; PMID 19106114, 29087512
- ABCB1 (ATP binding cassette subfamily B member 1): inferred by curator [TRRUST]; PMID 29087512, 23354914
